Organism: Rattus norvegicus
Source: Gene Ontology annotations
Aspect: biological process
Evidence codes: IEA electronic annotation; ISO sequence orthology

Genes annotated directly (5):
- Tgfb2 (transforming growth factor, beta 2): involved in, ISO
- Gata4 (GATA binding protein 4): involved in, IEA; ISO
- Sox4 (SRY-box transcription factor 4): involved in, ISO
- Nsd2 (nuclear receptor binding SET domain protein 2): acts upstream of or within, ISO
- Acvr1 (activin A receptor type 1): involved in, ISO

GO term: atrial septum primum morphogenesis
The process in which anatomical structure of an atrial septum primum is generated and organized.
Identifier: GO:0003289
Parent terms: is a atrial septum morphogenesis; part of septum primum development
